microRNA set: GO0042542 response to hydrogen peroxide
Species: Rattus norvegicus
Database: miEAA, miRWalk GO mature

microRNAs (11):
rno-let-7a-5p, rno-let-7d-5p, rno-let-7e, rno-let-7e-5p, rno-miR-1-3p, rno-miR-133a-3p, rno-miR-145-5p, rno-miR-15b-5p, rno-miR-16-5p, rno-miR-29b-3p, rno-miR-494-3p
